# PMC3369932-pgen.1002751.s026.pdf-2-THAP6 THAP6

Organism: Homo sapiens
Source: Enrichr library Rummagene transcription factors
Set type: gene sets mined from supplementary tables of open-access papers
Resource: https://rummagene.com/

Genes (26):
TPR, PRKAB2, SYNE2, SLC39A6, TFAP2A, PDS5B, ERC1, RASA2, WASL, TET2, BOD1L1, NASP, ZNF148, PKN2, DYNC1H1, PTPRA, HM13, NAV1, AHNAK2, KMT2A, GAS2L3, CERS6, WASF2, SCYL2, ZCCHC7,
UBN2

Study: PMC3369932
